NONHSAG036637
Homo sapiens, miEAA, NPInter precursor

microRNAs (3):
- hsa-mir-194-2
- hsa-mir-196a-2
- hsa-mir-98
